Compound: WAY-648923
Species: Homo sapiens
Database: Probes & Drugs

Targets (12):
- ALOX15 (arachidonate 15-lipoxygenase): biochemical pActivity 5.1
- BLM (BLM RecQ like helicase): biochemical pActivity 4.72
- ESR1 (estrogen receptor 1): biochemical pActivity 5.53
- ESR2 (estrogen receptor 2): biochemical pActivity 5.72
- HSD17B10 (hydroxysteroid 17-beta dehydrogenase 10): biochemical pActivity 4.6
- KDM4E (lysine demethylase 4E): biochemical pActivity 4.6
- L3MBTL1 (L3MBTL histone methyl-lysine binding protein 1): biochemical pActivity 4.7
- NR4A1 (nuclear receptor subfamily 4 group A member 1): biochemical pActivity 4.58
- POLB (DNA polymerase beta): biochemical pActivity 4.9
- PTPN7 (protein tyrosine phosphatase non-receptor type 7): biochemical pActivity 5.92
- RECQL (RecQ like helicase): biochemical pActivity 4.65
- TDP1 (tyrosyl-DNA phosphodiesterase 1): biochemical pActivity 4.9
